Organism: Caenorhabditis elegans
Source: WormEnrichr library GO Biological Process AutoRIF Predicted zscore
Set type: genes predicted for the term from their co-expression with genes already linked to it

Genes (200):
tlp-1, F46H5.4, scd-1, syd-9, baz-2, let-19, C06B8.7, lin-17, lrch-1, chd-7, igcm-3, ceh-6, T24B8.3, M03D4.4, fbxc-40, shn-1, F10G8.8, EEED8.2, daf-19, puf-9, F07H5.13, dpy-22, miz-1, ags-3, unc-62,
F48F7.6, pkn-1, ina-1, cwn-1, myrf-2, cey-1, ncam-1, plx-2, pat-9, lgl-1, F52G3.1, C34F6.9, gldi-4, Y71A12B.18, hmg-1.2, F09C8.2, R03H10.2, sup-37, sup-12, hlb-1, unc-6, mab-20, pmk-1, hpk-1, dys-1,
dlg-1, irx-1, set-19, atg-2, F33G12.6, lect-2, bet-2, let-526, ttbk-7, lin-66, magu-2, obr-3, C07D10.5, F13E6.1, ftt-2, unc-5, unc-130, flcn-1, dpy-27, T26C12.3, mec-8, chd-3, C02B10.3, cwn-2, kal-1,
spc-1, fbxc-51, C05E11.3, sax-3, sdn-1, dct-1, ZK287.1, K04B12.2, unc-70, epg-7, unc-112, dgn-1, F14B4.1, bed-2, EEED8.15, ceh-27, Y64G10A.7, T09B4.5, C17H11.6, F13C5.2, ctn-1, sto-1, ttyh-1, nhr-25, pqn-53,
inso-1, pxd-1, arrd-25, C05A9.2, pmk-3, mnp-1, asd-2, toca-1, madd-2, mig-10, ebax-1, W04A8.4, ZK484.3, vab-3, apl-1, hrpa-2, K01A2.3, dpy-21, vab-15, pha-4, ceh-20, dep-1, his-71, lron-11, dsh-1,
W06H8.6, syd-2, pes-4, F57A8.1, F33E2.5, nhr-46, elt-3, K09F5.6, vab-23, skr-21, lin-39, din-1, hlh-30, arrd-4, C35E7.4, atf-6, Y119C1B.10, C16H3.3, nsy-1, hst-3.2, C06A6.2, B0250.12, tsp-17, C35E7.5, eya-1,
ddr-2, F58H1.5, daf-3, Y67D8C.9, ldb-1, F53B3.5, bath-38, bath-9, afd-1, egl-30, attf-4, faxc-1, let-60, ncx-3, nlr-1, zag-1, F20C5.6, W03G11.4, R02D5.1, cfz-2, coh-1, syg-2, grdn-1, plr-1, rig-1,
gei-4, T19C4.1, crb-1, alg-1, efn-2, ptp-3, C05D9.7, F59C12.3, mig-15, ptrn-1, F57G12.1, C52B9.8, cnt-2, cdh-9, cst-1, unc-73, F11D5.1, tbx-2, jmjd-3.1, inx-3, hmg-11, unc-120, somi-1, tag-278, ced-11

Set: transdifferentiation (GO:0060290)
